# gonad development

Organism: Homo sapiens
Source: miEAA, miRPathDB GO Biological process mature

microRNAs (44):
- hsa-miR-206
- hsa-miR-205-5p
- hsa-miR-200b-3p
- hsa-miR-9-5p
- hsa-miR-214-3p
- hsa-miR-548d-3p
- hsa-miR-224-5p
- hsa-miR-429
- hsa-miR-101-3p
- hsa-miR-891b
- hsa-miR-23b-3p
- hsa-miR-548ac
- hsa-miR-378a-3p
- hsa-miR-29a-3p
- hsa-miR-138-5p
- hsa-miR-222-3p
- hsa-miR-34a-5p
- hsa-miR-199a-5p
- hsa-miR-146a-5p
- hsa-miR-221-3p
- hsa-miR-182-5p
- hsa-miR-22-3p
- hsa-miR-155-5p
- hsa-miR-21-5p
- hsa-miR-133b
- hsa-miR-548h-3p
- hsa-miR-29b-3p
- hsa-miR-145-5p
- hsa-miR-218-5p
- hsa-miR-34a-3p
- hsa-miR-200c-3p
- hsa-miR-135a-5p
- hsa-miR-140-5p
- hsa-miR-195-5p
- hsa-miR-126-3p
- hsa-miR-96-5p
- hsa-miR-181a-5p
- hsa-miR-29c-3p
- hsa-miR-548bb-3p
- hsa-miR-494-3p
- hsa-miR-27a-3p
- hsa-miR-365a-3p
- hsa-miR-18a-5p
- hsa-miR-548z
